Organism: Homo sapiens
Source: ChEA3 tissue library, lung
Content: genes co-expressed with the factor in samples of this tissue

Co-expressed genes (300):
VARS1 ZNF865 SCAF1 U2AF2 ZNF787 PTBP1 TRMT61A ATAD3A SLC2A4RG TRAF7 CARM1 UBALD1 ZNF598 RAB35 HNRNPAB ZNF768 ZMYND19 DDX54 EIF5A NELFB DCAF15 RANGAP1 SGTA RAVER1 HSF1
TELO2 FBXL19 CLUH ALYREF KHSRP RABL6 SF3A2 CHERP PRR22 NACC1 PPP1R14B SPINDOC PCNX3 REXO1 CAPN15 GIPC1 TCF3 ZNF282 SLC25A22 RPUSD1 SLC25A10 SART1 AP3D1 USP5 WIZ
PELP1 LMNB2 SMPD4 TMEM201 PES1 PRPF19 YKT6 SIRT6 CCDC86 SCRIB FBRS RPS6KA4 TTLL12 TEDC2 AKT1S1 PKMYT1 EMD BYSL ZNF628 HIRA IRAK1 TRIM28 PRRC2A TRAP1 MGAT4B
PIK3R2 FBRSL1 ERF TMEM250 CTU2 THOP1 QSOX2 MRPL12 CBARP BAG6 CSNK1G2 BOP1 IFRD2 CDT1 KLC2 MLST8 MYPOP SAMD1 MEN1 NOC2L FSCN1 HNRNPM DVL1 RNF40 NAT14
ADRM1 TNFRSF12A TPD52L2 CPTP ZNF653 PLK1 ESRRA SOX12 GNB2 POLRMT SMARCB1 CNOT3 TBL3 RRS1 ZC3H18 SNRPA REXO4 ENTR1 PABPC4 DUS1L CIZ1 NR2F6 CTXN1 POLD1 ARMC6
ARHGDIA ZDHHC8 EPOP PLCB3 SRRT MRGBP UBE2S UPF1 HGS PRMT1 SF3B4 MLLT1 GPRIN1 KIFC1 AXIN1 CDC37 CDCA5 POC1A DAPK3 DOHH PAQR4 CENPB TPRN MEX3D PTMS
LRRC59 LRRC42 LSM14B ZNF777 AHCY PPP6R1 CDK11B NCDN XAB2 ZNF205 BCL9L NPM3 HNRNPUL2-BSCL2 ASPHD1 GMEB2 TARBP2 MLF2 CHAF1A SENP3 TOR4A ATXN2L ARFGAP1 ANAPC2 CTDNEP1 PPM1G
FZR1 SMARCD1 RECQL4 H2AX ABHD16B FBL SLC5A6 GPS1 TAF6 CHMP4B LONP1 ZBTB12 TMEM184B PFDN6 EIF4G1 TMEM259 SETD1A MAZ KLHL17 CLPTM1 ZNF512B ECI1 NKX6-1 NDOR1 PXN
MTA1 BTBD2 RCC1L PDF TWNK BCL2L12 TCOF1 KREMEN2 NMT1 NLGN2 FBXL6 INTS1 MAP2K2 ISOC2 CDC45 DRAP1 GTF2H4 SLC27A4 PDAP1 GTF2F1 MICALL1 CANT1 CHMP1A EPHA2 ERCC2
C8orf82 HMGA1 RNF26 TBC1D10B PTPA RNF126 SMIM45 PTGES2 CTB-50L17.10 RRP9 ATXN7L3 CPSF4 DYNC2I2 AP1S1 ZNF48 ZNF784 LRRC20 LLGL1 CORO1B GAR1 DBNDD1 NSUN2 SCYL1 INCENP IPO4
NSMF ENTREP3 UHRF1 TUBB4B IER5L FAAP100 CAD FOXM1 STRN4 REPIN1 TK1 RING1 SACK1G GJD3 RNF44 TRIP6 NPDC1 BCAR1 HDGF MYBL2 CCDC71 SHMT2 SMYD5 PSMD2 HCFC1
DLST LARP1 SRSF9 GCN1 HNRNPA0 CDC20 ENDOG WDR46 SLC4A2 PCGF2 FASTK PYCR3 ADISSP TYMS TSPAN17 AP2A1 FJX1 PTDSS2 SSBP4 MCIDAS TAF6L SNAPC4 RPS2 MED25 CHPF

Transcription factor: KLF16 (KLF transcription factor 16)
